Organism: Xenopus tropicalis
Source: Gene Ontology annotations
Aspect: biological process
Evidence codes: IBA biological aspect of ancestor; IEA electronic annotation; ISS sequence or structural similarity

Genes annotated directly (5):
- mapkap1 (MAPK associated protein 1): acts upstream of or within, ISS; IEA | involved in, IBA
- mtor (mechanistic target of rapamycin kinase): involved in, IBA
- prr5 (proline rich 5): involved in, IBA
- prr5l (proline rich 5 like): involved in, IBA
- syap1 (synapse associated protein 1): acts upstream of or within, IEA | involved in, IBA

GO term: TORC2 signaling
A series of intracellular molecular signals mediated by TORC2; TOR (rapamycin-insensitive companion of TOR) in complex with at least Rictor (regulatory-associated protein of TOR), or orthologs of, and other signaling components.
Identifier: GO:0038203
Synonyms: TORC2 signal transduction
Parent terms: is a TOR signaling
